GO term: cholesterol binding
Species: Danio rerio
Database: Gene Ontology annotations
Description: Binding to cholesterol (cholest-5-en-3-beta-ol); the principal sterol of vertebrates and the precursor of many steroids, including bile acids and steroid hormones.
Identifier: GO:0015485
Parent terms: is a sterol binding; is a alcohol binding
Aspect: molecular function
Evidence codes: IBA biological aspect of ancestor; IDA direct assay; IEA electronic annotation; ISS sequence or structural similarity

Genes annotated directly (10):
- slc38a9 (solute carrier family 38 member 9): enables, ISS
- crp5 (c-reactive protein, pentraxin-related 5): enables, IDA (has input cholesterol) PMID:30653529
- crp2 (C-reactive protein 2): enables, IDA (has input cholesterol) PMID:30653529
- stard4 (StAR related lipid transfer domain containing 4): enables, IEA
- star2 (steroidogenic acute regulatory protein 2): enables, IEA
- star (steroidogenic acute regulatory protein): enables, IEA; IBA
- otop1 (otopetrin 1): enables, IDA PMID:31160780
- crp7 (C-reactive protein 7): enables, IDA (has input cholesterol) PMID:30653529
- stard3 (StAR related lipid transfer domain containing 3): enables, IEA; IBA
- smo (smoothened, frizzled class receptor): enables, ISS

Genes annotated directly: enables, IBA (12):
erlin1, osbp2b, osbpl6, npc2.1, osbpl3b, osbpl2b, osbpl2a, soat1, osbpl1a, osbpl5, osbp2a, npc1
